GDP-mannose metabolic process
Macaca mulatta, Gene Ontology annotations

The chemical reactions and pathways involving GDP-mannose, a substance composed of mannose in glycosidic linkage with guanosine diphosphate.

Identifier: GO:0019673
Synonyms: GDP-mannose metabolism
Parent terms: is a nucleotide-sugar metabolic process
Child terms with annotated genes: GDP-mannose biosynthetic process (6); 'de novo' GDP-L-fucose biosynthetic process (3)
Aspect: biological process
Evidence codes: IEA electronic annotation; ISS sequence or structural similarity

Genes annotated directly (3):
- GFUS (GDP-L-fucose synthase): involved in, IEA
- GMDS (GDP-mannose 4,6-dehydratase): involved in, IEA; ISS
- GMPPB (GDP-mannose pyrophosphorylase B): involved in, IEA

Further genes annotated to more specific terms (6):
GMPPA, PMM1, PMM2, HK1, MPI, SLC35C1
